Organism: Homo sapiens
Source: ChEA3, Enrichr query co-occurrence library
Content: the 300 genes that most often appear with the factor in gene lists submitted for enrichment analysis

Co-occurring genes (299):
NCOA3, EGR1, POLR1B, POLR1G, PXDN, HOOK2, LCOR, PIGU, SRCAP, TRAF3, CHD6, AURKB, PDPK1, FEM1C, LRIG1, HECA, BHLHE40, CELSR1, EFNA2, PRNP, JUN, EPRS1, TXNIP, PKN1, CTDSP2,
HHAT, KIF1B, FOSL2, BAZ2B, DDR2, IGF1R, PDE7A, ATF3, NLRP6, PRKCSH, GNPDA1, BTG2, KMT2C, ZC3H4, DDIT4, GDF15, COLEC11, PITRM1, ARRDC3, MELTF, IRF2BP2, CDKN1A, MRTFA, NFIL3, CHD1,
QSER1, CPEB4, MEF2C, ELK4, HOOK3, MTUS1, MIER3, NIPBL, ARID5B, PPP1R15B, ANKRD12, NUFIP2, ARID1B, MXI1, FOXO3, CHD7, JMY, PIK3R1, KDM6B, ROCK2, LRATD2, WNK1, UBN2, E2F3, SOX4,
BRWD1, CCNT2, TUBGCP4, MKNK2, TAOK1, FANCA, PLPPR3, PPP1R15A, SMG1, FADS1, ATOSA, ZKSCAN1, SLC38A1, CISD2, SAMD9L, HOOK1, NFAT5, FOS, EPC2, YOD1, DMTF1, GCLC, NFIC, ARL4C, CREB1,
LRRC8D, SLC38A2, CBX4, MLF2, ZBTB20, VEGFA, ZC3H12C, FOXN2, HNRNPU, SLTM, BBX, NR3C1, MXD1, DTX3L, SMIM29, DUSP12, FBXW7, PCF11, SSH2, STRN, PFKFB3, MKI67, AGO2, CITED2, BAZ1A,
KLF10, POU2F1, TET2, ZBTB10, IRS2, FGD6, ATAD2B, LPP, SECISBP2L, AHNAK, KDM7A, DLEC1, HYAL1, DOCK9, SRSF7, GATAD2B, ARID1A, WAPL, SH3PXD2A, ITM2C, TIPARP, CHD2, TET1, ACIN1, POLR2D,
MGAM, MBNL1, ELOVL6, MAP3K9, MAP3K1, PHIP, DYRK1A, ITGA6, DIDO1, PRPF38B, ZNF292, BCLAF1, INTS2, PHF3, THBS1, SIRT1, ZNF740, SEMA4B, JARID2, SPEN, PLEKHA1, TCF12, SETD2, RALGPS2, IVNS1ABP,
VSIG2, REST, SBNO1, HIVEP2, PTEN, INSL6, HSPA4L, ERN1, ABLIM1, ARID3B, NUP153, IL6ST, SATB1, FLVCR1, NOTCH1, CLOCK, KLF13, ZSWIM6, ERBIN, MYC, CD2AP, JUNB, PRRC2C, MCL1, ZNF3,
KDM3A, LUC7L3, ARID2, CHKA, CFLAR, ZCCHC2, ABCA1, ERRFI1, ZNF638, TAF1D, DPYSL2, PGAP3, INTS6, PPARGC1B, ZNF106, TMPO, FNIP1, FGD4, SMAD7, EIF6, PIK3C2B, MDM4, VIM, TSC22D2, USP47,
EP300, ZBTB44, CEP350, NPPC, MYSM1, ZBTB38, XPOT, NFYA, KANSL1, MIDEAS, ZC3H6, GPCPD1, ID3, AKAP13, HSPA8, FOXN3, KAT6B, NR1D2, BRIP1, ARID3A, KLF7, SESN2, OTUD4, ZFHX3, ATRX,
SGK1, DYRK2, FBXL20, UBTF, PBRM1, TNRC6B, DDX17, AKT3, PRDM2, ZFP62, PHF12, PTPN18, PRP4K, ZDHHC20, BCL6, KLHL24, SMARCA2, PDCD4, ACVR2A, CHEK2, HYCC1, SIPA1L2, VEZF1, VCAN, ONECUT2,
PTP4A1, CAMSAP2, CXCL10, FZD9, MYLIP, SPATA13, ZFP36L2, CDK6, KLF3, RRM2, RNF138, FAM117B, RB1CC1, SLC39A10, SKIL, AFF1, BMAL1, SLC1A5, FBXL19, RFX7, BPTF, PPP4R3A, CCNF, SOS1

Transcription factor: ZSCAN29 (zinc finger and SCAN domain containing 29)
